# LIN28A (lin-28 RNA binding posttranscriptional regulator A)

Organism: Homo sapiens
Source: ChEA3 tissue library, all tissues
Content: genes co-expressed with the factor in samples of this tissue

Co-expressed genes (300):
TRIM71, VRTN, SEPHS1, POU5F1, DNMT3B, ZSCAN10, PODXL, PHC1, CLDN6, LRRK1, SALL2, FZD7, SLC7A3, C13orf42, LRRN1, RCC2, CECR2, CYP2S1, USP44, IGF2BP3, GPC4, ZFP42, PRDM14, HES3, SEMA6A,
RCOR2, JARID2, EPHA1, IGF2BP1, L1TD1, CD24, SLC16A1, ARID3B, TEAD2, ABHD12B, RBPMS2, PHC1P1, LIN28B, TENT5B, FGFR1, APELA, NLN, HHLA1, SMARCC1, NASP, NLGN4X, CNMD, GPR176, UGP2, PSIP1,
AKIRIN1, HMGB3, VASH2, TERF1, IPO5, DPPA4, SFRP1, CBS, AASS, NPM1, FBN3, TCF7L1, FRAS1, HNRNPA1, RRAS2, CBX2, SINHCAF, XRCC5, CRIPTO, ANOS1, POLR3G, LARGE2, G3BP1, ZIC5, JADE1,
SERBP1, GLDC, PFAS, PAICS, LOC102724560, MTA3, MSH2, G3BP2, MDN1, PARP1, MYH10, HMGA1, SALL4, WWC2, NANOG, HNRNPD, PCDH1, CDC25A, HNRNPM, SALL1, LMNB1, NKX1-2, ILF3, FOXH1, LAPTM4B,
GULP1, MAD2L2, TRIM24, PAWR, TRIM28, RPL39L, PSAT1, ADGRL2, NAP1L1, F11R, GJA1, NUCLEOLIN, PHGDH, NUCKS1, PPP1CC, KIF26A, PLA2G3, HSP90AB1, KDM1A, HNRNPA2B1, USP9X, HIP1, HSPD1, TDRP, AIF1L,
USO1, NR6A1, SPINDOC, FOXD3, XPO1, RBPMS, SNRPN, ZNF589, CLN8, WDHD1, NUP205, CGNL1, QSER1, KDM2B, N4BP3, SMO, PRKCI, COL26A1, ZIC3, SCGB3A2, TET1, SFRP2, BUB1B, ADAMTS19, GLI2,
STK26, MCM4, SMARCD1, KLHDC7A, KNOP1, HNRNPC, NACC1, BEND4, PPM1B, TUNAR, CTBP2, ZBTB12, GINS1, PRMT1, FIGNL2, CACHD1, CCNG1, VANGL2, UNG, DESI2, MFGE8, EIF2AK4, RP11-520B13.8, SLC2A3, LARP7,
KPNB1, DBN1, GFPT2, ZNF281, SSB, NSD1, USP28, HTR7, TCF3, HNRNPAB, SRSF1, VCL, HNRNPU, TMEFF1, LMNB2, CHAF1A, RP11-240B13.2, HSD17B4, MCM3, ANKRD18CP, HOMER1, ESRP1, RBM12, TUBB, SOX13,
GRPR, GABRB3, SOX2, TKT, SFPQ, ADAMTS7, ARMCX2, RASL11B, MBTD1, LDHB, ACVR2B, KHDRBS1, NANOGP8, NONO, UBE2K, TCOF1, PGAM1, SLC25A13, ALPL, ZMYM3, SMARCA5, GJC1, HNRNPA3, SUPT16H, ZNF732,
BEND3, KLHL23, CARM1, NT5DC2, LARS1, ZNF423, BCAT1, PABPC1, PLEKHA8, HNRNPA0, EHMT2, PRTG, SIRT1, MLEC, JPT2, PPAT, ARHGEF19, BCL9, CHD4, CDCA7L, SLC39A10, CBX1, ANKS6, PRPS1, KDM4A,
NIPSNAP1, LSM14A, ZNF219, ICMT, LGR4, FXR1, TEAD4, AHCY, GYG2, CENPH, PIMREG, TMEM97, MCM5, RFWD3, TGIF1, PELP1, DPYSL3, ADNP2, ADH5, AZIN1, PKDCC, CAD, CARHSP1, NFE2L3, IGF2BP2,
NCAPG2, HNRNPA3P6, DSCC1, MIS18A, NDC1, BUB1, FBXL19, ZIC2, ZNF649, SLC7A8, KCNK5, HELLS, PALM3, SMPDL3B, FHIP1A, EIF3A, LARP1, POU2F1, DSG2, EPHX3, FAM220CP, UBFD1, YES1, CDC6, CSE1L
